# lacrimoauriculodentodigital syndrome 2

Organism: Xenopus tropicalis
Source: Alliance of Genome Resources disease annotations
Evidence codes: IEA electronic annotation

A LADD syndrome that has material basis in heterozygous mutation in the tyrosine kinase domain of the FGFR3 gene on chromosome 4p16 and that is mainly affecting lacrimal glands and ducts, salivary glands and ducts, ears, teeth, and distal limb segments.

Associated genes (1):
- fgfr3 (fibroblast growth factor receptor 3 (achondroplasia, thanatophoric dwarfism)): implicated via orthology, IEA based on FGFR3 (Hsa)

Identifier: DOID:0081371
Synonyms: Lacrimo-auriculo-dento-digital syndrome 2; LADD2; LADD Syndrome 2
Parent terms: is a autosomal dominant disease; is a LADD syndrome
